apoptotic process
Danio rerio, Gene Ontology annotations

A programmed cell death process which begins when a cell receives an internal (e.g. DNA damage) or external signal (e.g. an extracellular death ligand), and proceeds through a series of biochemical events (signaling pathway phase) which trigger an execution phase. The execution phase is the last step of an apoptotic process, and is typically characterized by rounding-up of the cell, retraction of pseudopodes, reduction of cellular volume (pyknosis), chromatin condensation, nuclear fragmentation (karyorrhexis), plasma membrane blebbing and fragmentation of the cell into apoptotic bodies. When the execution phase is completed, the cell has died.

Identifier: GO:0006915
Synonyms: apoptotic cell death; apoptotic programmed cell death; programmed cell death by apoptosis
Parent terms: is a programmed cell death
Child terms with annotated genes: inflammatory cell apoptotic process (1); apoptotic mitochondrial changes (9); myeloid cell apoptotic process (1); neuron apoptotic process (8); leukocyte apoptotic process (2); apoptotic signaling pathway (52); execution phase of apoptosis (7); melanocyte apoptotic process (1); apoptotic process involved in development (11); retinal cell apoptotic process (2)
Aspect: biological process
Evidence codes: IBA biological aspect of ancestor; IDA direct assay; IEA electronic annotation; IMP mutant phenotype; ISS sequence or structural similarity

Genes annotated directly (9):
- cideb (cell death inducing DFFA like effector b): involved in, IEA; IBA
- melk (maternal embryonic leucine zipper kinase): involved in, ISS
- casp9 (caspase 9, apoptosis-related cysteine peptidase): involved in, IBA; IEA
- ercc3 (ERCC excision repair 3, TFIIH core complex helicase subunit): involved in, ISS
- tp53 (tumor protein p53): acts upstream of or within, IMP PMID:21209837 | involved in, IEA
- gdf6a (growth differentiation factor 6a): involved in, IDA PMID:23847306
- timm50 (translocase of inner mitochondrial membrane 50 homolog (S. cerevisiae)): acts upstream of or within, IMP PMID:15044455
- mdm2 (MDM2 proto-oncogene): involved in, ISS
- ptmab (prothymosin alpha b): acts upstream of or within, IMP PMID:24032683

Genes annotated directly: involved in, IEA (24):
- ppp1r13bb (protein phosphatase 1, regulatory subunit 13Bb)
- notch2 (notch receptor 2)
- dedd2 (death effector domain containing 2)
- pak5 (p21 protein (Cdc42/Rac)-activated kinase 5)
- gramd4a (GRAM domain containing 4a)
- si:dkey-23c22.9 (si:dkey-23c22.9)
- fas (Fas cell surface death receptor)
- gramd4b (GRAM domain containing 4b)
- apaf1 (apoptotic peptidase activating factor 1)
- cul3a (cullin 3a)
- bcl2l13 (BCL2 like 13)
- boka (BCL2 family apoptosis regulator BOK a)
- diablob (diablo, IAP-binding mitochondrial protein b)
- zgc:153759 (zgc:153759)
- badb (BCL2 associated agonist of cell death b)
- birc6 (baculoviral IAP repeat containing 6)
- tp63 (tumor protein p63)
- bada (BCL2 associated agonist of cell death a)
- bcl10 (BCL10 immune signaling adaptor)
- bcl2b (BCL2 apoptosis regulator b)
- rnf152 (ring finger protein 152)
- tfpt (TCF3 (E2A) fusion partner)
- cidea (cell death inducing DFFA like effector a)
- pidd1 (p53-induced death domain protein 1)

Genes annotated directly: involved in, IBA (9):
aifm1 atcaya bnip2 bnipl casp10 caspa caspb ddit4 tchp

Further genes annotated to more specific terms (67):
aifm2, angptl4, atf4a, atg3, atm, atr, bag6l, bcl2l16, bnip3, bnip4, casp3b, casp8ap2, cdh13, chek1, coa8, dap, dapl1b.1, ddit3, dicer1, dnm1l, dync1li1, en2a, fadd, fam162a, gapdh,
hic1, hif1al, ifi27.2, ifi27.3, ifi27.4, ifi27.6, ifi27.7, ifi27.8, jmy, kita, lmtka, map3k5, mllt11, perp, phlda3, ppp1r13ba, prkdc, pycard, rhot1a, rhot2, rnf41, scrib, si:dkey-10c21.1, siah1, siva1,
tm2d1, tmem109, tmem117, tnfrsfa, toporsa, toporsb, tp53bp2b, tradd, uacaa, vps18, xkr6a, xkr6b, xkr8.1, xkr8.2, xkr8.4, xrcc5, znf385b
